# MP_ABNORMAL_SEMINAL_VESICLE_WEIGHT

Organism: Mus musculus
Source: MSigDB 2026.2.Mm, Mammalian Phenotype Ontology

anomaly in the weight of one or both of the two folded, sac shaped, glands that is a diverticulum of the ductus deferens

Members (41):
- Aff4 (AF4/FMR2 family, member 4)
- Ahr (aryl-hydrocarbon receptor)
- Akap9 (A kinase anchor protein 9)
- Ar (androgen receptor)
- Bcl2l2 (BCL2-like 2)
- Bco2 (beta-carotene oxygenase 2)
- Ccdc157 (coiled-coil domain containing 157)
- Ccdc62 (coiled-coil domain containing 62)
- Cdkn1a (cyclin dependent kinase inhibitor 1A)
- Chst8 (carbohydrate sulfotransferase 8)
- Csnk1g2 (casein kinase 1, gamma 2)
- Cxcr2 (C-X-C motif chemokine receptor 2)
- Cyp19a1 (cytochrome P450, family 19, subfamily a, polypeptide 1)
- Fkbp4 (FK506 binding protein 4)
- Fshr (follicle stimulating hormone receptor)
- Gata4 (GATA binding protein 4)
- Ghr (growth hormone receptor)
- Gprc6a (G protein-coupled receptor, family C, group 6, member A)
- Hmga2 (high mobility group AT-hook 2)
- Hsd17b3 (hydroxysteroid (17-beta) dehydrogenase 3)
- Kctd13 (potassium channel tetramerisation domain containing 13)
- Kiss1r (KISS1 receptor)
- Lep (leptin)
- Lhcgr (luteinizing hormone/choriogonadotropin receptor)
- Mark2 (MAP/microtubule affinity regulating kinase 2)
- Mfsd14a
- Nr5a2 (nuclear receptor subfamily 5, group A, member 2)
- Plag1 (pleiomorphic adenoma gene 1)
- Prl (prolactin)
- Prl3c1 (prolactin family 3, subfamily c, member 1)
- Prlr (prolactin receptor)
- Psap (prosaposin)
- Pth2 (parathyroid hormone 2)
- Rnf212 (ring finger protein 212)
- Six6 (sine oculis-related homeobox 6)
- Stx2 (syntaxin 2)
- Sult1e1 (sulfotransferase family 1E, member 1)
- Vgf (VGF nerve growth factor inducible)
- Vip (vasoactive intestinal polypeptide)
- Whrn (whirlin)
- Zmym2 (zinc finger, MYM-type 2)

Exact source: MP:0004908
